Mouse 49 Vip
Mus musculus, Enrichr library Allen Brain Atlas 10x scRNA 2021

Set type: marker genes of a cell type
Resource: https://portal.brain-map.org/

Up-regulated or higher (15):
Pthlh, Podxl2, Fam184b, Dlx1, Ano4, Cbln2, Rgs8, 4930590L20Rik, Gpr176, Asic1, Vstm2l, Wnt5b, Enho, Sema6a, Mir670hg

Down-regulated or lower (66):
Fam135b Hpcal4 Syt7 Dock9 Spock1 Sirpa Gls Slc4a10 Eid1 Pdxp Jph4 Mif Kcnma1 Mmp16 Tenm4 Ralyl Srrm3 Enc1 Trim9 Nav3 Nrg3os Camk2b Pak1 Mtch1 D430041D05Rik
Sh3bgrl3 Plxna2 Ppp1r9a Mmd Chd3 Tppp Rbfox2 Tmod2 Tnr Camk1d Dgki Cers6 Dscaml1 Uchl1 Dnm1 Stmn1 Arl6ip1 Tuba4a Exoc4 Prkacb Tmeff2 Nrcam Pianp Cacna1e Abr
Map1a Asic2 Cdr1os Tsc22d1 Prickle2 Fam168a Trio Bsn Map2k4 Cap2 Pgm2l1 Syt16 Fut9 Spag5 Ryr2 Dlg4
